GLYCINE ENCEPHALOPATHY WITH NORMAL SERUM GLYCINE
Rattus norvegicus, Rat Genome Database disease ontology annotations

A severe metabolic disorder characterized by arthrogryposis multiplex congenita, joint hyperlaxity, lack of neonatal respiratory effort, axial hypotonia, hypertonia with pronounced clonus, and delayed psychomotor development. (OMIM)

Identifier: DOID:9007710
Synonyms: ATYPICAL GLYCINE ENCEPHALOPATHY
Parent terms: is a glycine encephalopathy
Evidence codes: ISO sequence orthology

Genes annotated directly (1):
- Slc6a9 (solute carrier family 6 member 9): ISO from ClinVar PMID:27481395 | susceptibility, ISO from OMIM
